# DNMT1 (DNA methyltransferase 1)

Organism: Homo sapiens
Source: ChEA3 tissue library, prostate
Content: genes co-expressed with the factor in samples of this tissue

Co-expressed genes (300):
FANCA, KIF18B, KIFC1, CHAF1A, INCENP, ESPL1, MTHFD1, LMNB2, HJURP, BUB1B, NUP62, TICRR, MCM4, UHRF1, TPX2, ARHGAP11A, KIF4A, SMC4, KPNB1, CDC45, SPAG5, SSRP1, FADS1, TROAP, CDT1,
NUSAP1, PRC1, POLD1, MCM5, TACC3, E2F8, CDCA2, PPAN, EZH2, AURKA, MKI67, CEP55, KIF23, PPM1G, CIT, NCAPD2, RFC2, KHSRP, RFC5, RFC4, ASF1B, CDC6, MCM3, AURKB, KIF14,
NCAPH, FTSJ3, WDHD1, NDC80, BUB1, PRR11, WDR62, TCF19, MYBL2, ILF3, RACGAP1, PFAS, KNSTRN, TCOF1, E2F1, PLK1, CENPF, IQGAP3, EXOSC2, MELK, DDX54, POLA2, RRP1B, FEN1, SUPT16H,
MCM10, C21orf58, FANCI, SHCBP1, FOXM1, TIMM44, CENPO, NEIL3, EFTUD2, ANLN, NCAPG2, CAD, SLX9, ECT2, WDR76, TUBG1, MCM6, PTBP1, KIF20A, TIMELESS, RFWD3, CKAP2, MCM7, KNL1, MCM2,
CKAP2L, CDK2, CENPE, SPDL1, TYMS, EME1, KPNA2, FANCG, PTDSS1, MYO19, MIS18A, NABP2, ZWINT, GTSE1, PLK4, DDIAS, ENTR1, POLQ, RAD51, KIF24, UCK2, SKA2, PDAP1, CDC25A, SLC25A19,
TRIP13, CIP2A, PSMD2, PA2G4, DTL, PDCD11, SART1, HASPIN, KIF11, POLE2, NOP14, RRS1, NCAPG, BRCA1, PRIM1, NSD2, KIF15, ZNF367, CENPI, EXO1, BAZ1B, CDC25C, BIRC5, PKMYT1, LMNB1,
TSR1, TTK, VRK1, RANGAP1, KRI1, ALYREF, TOPBP1, DDX39A, CDC25B, HROB, ARHGEF39, CDC37, ERCC2, PARP2, ERCC6L, KIF20B, HNRNPM, SF3B2, PARP1, CTB-50L17.10, CKAP5, EIF3B, RANBP1, UBE2C, BUB3,
DHX38, NCLN, NOP2, CDCA3, CCT5, CHEK1, VARS1, CDKN3, CCNA2, CCNF, CDC20, FBXO5, UBE2S, DNAAF5, DEK, SAMD1, SGO2, RAD54B, TEAD4, HGH1, CLSPN, PPP2R5D, NSUN2, CDCA4, CENPA,
DIAPH3, GRWD1, TRAF2, CCDC137, HDGF, DNAJC9, PCNA, MRPL4, HMMR, POC1A, CDCA8, TONSL, ABCF2, DBF4, NUP205, MTA2, RRM2, TK1, CCNB2, PSMC3, GTF2F1, SMC2, TIPIN, CNTROB, PGAM5,
TUBB, SKP2, RP11-564D11.3, NUP155, RRP1, LRR1, LYAR, ASPM, RNF26, DHX16, DHX33, CDCA5, CCDC86, SMC1A, DHX37, TOP2A, BCL2L12, ORAI1, E2F7, RBL1, NETO2, NUP188, MYBL1, CENPB, UBR7,
RRP36, MYLK2, CDCA7L, PUF60, HNRNPAB, CCNB1, HOXC8, RECQL4, GART, WDR5, PSMC3IP, TOMM40, BRIP1, DNA2, KIF2C, LSG1, BRCA2, CSTF2, DUS3L, WRAP53, MARS1, TNPO3, LRRC59, RMI2, TMPO,
RNASEH2A, SRRT, ATAD3A, PFN1, RUVBL2, H2AX, TEDC2, SKA3, CBX1, RAD51AP1, LRRC20, PKM, ALG3, SAPCD2, DCAF15, CEP131, IMPDH1, FANCB, METTL13, MTCL1, MDC1, SACK1D, EIF4G1, GTPBP3, PRPF4
